protein K33-linked ubiquitination
Macaca mulatta, Gene Ontology annotations

A protein ubiquitination process in which a polymer of ubiquitin, formed by linkages between lysine residues at position 33 of the ubiquitin monomers, is added to a protein.

Identifier: GO:1990390
Parent terms: is a protein polyubiquitination
Aspect: biological process
Evidence codes: IEA electronic annotation

Genes annotated directly (1):
- KLHL20 (kelch like family member 20): involved in, IEA
